regulation of systemic arterial blood pressure by endothelin
Macaca mulatta, Gene Ontology annotations

The process in which endothelin modulates the force with which blood passes through the circulatory system. Endothelin is a hormone that is released by the endothelium, and it is a vasoconstrictor.

Identifier: GO:0003100
Parent terms: is a regulation of systemic arterial blood pressure by hormone
Child terms with annotated genes: endothelin maturation (1)
Aspect: biological process
Evidence codes: IBA biological aspect of ancestor; IEA electronic annotation

Genes annotated directly (4):
- EDN1 (endothelin 1): involved in, IBA; IEA
- EDN2 (endothelin 2): involved in, IBA; IEA
- EDN3 (endothelin 3): involved in, IBA; IEA
- NOS3 (nitric oxide synthase 3): involved in, IEA

Further genes annotated to more specific terms (1):
ECE1
